Organism: Candida tropicalis MYA-3404
Source: Gene Ontology annotations
Aspect: biological process
Evidence codes: IEA electronic annotation

Genes annotated directly (1):
- PDE2 (3',5'-cyclic-nucleotide phosphodiesterase): acts upstream of or within, IEA

GO term: regulation of glycogen metabolic process
Any process that modulates the frequency, rate or extent of the chemical reactions and pathways involving glycogen.
Identifier: GO:0070873
Synonyms: regulation of glycogen metabolism
Parent terms: is a regulation of polysaccharide metabolic process; is a regulation of generation of precursor metabolites and energy
Regulates: regulates glycogen metabolic process
